Organism: Gallus gallus
Source: Gene Ontology annotations
Aspect: molecular function
Evidence codes: IBA biological aspect of ancestor; IEA electronic annotation

Genes annotated directly (1):
- TDP1: enables, IBA; IEA

GO term: 3'-tyrosyl-DNA phosphodiesterase activity
Catalysis of the hydrolysis of 3'-phosphotyrosyl groups formed as covalent intermediates (in DNA backbone breakage) between DNA topoisomerase I and DNA.
Identifier: GO:0017005
Parent terms: is a tyrosyl-DNA phosphodiesterase activity
